# hsa-miR-103a-3p (part 3 of 3)

Organism: Homo sapiens
Source: DIANA-TarBase v9

Targets supported by HITS-CLIP, RNA-Seq (3):
- DNAJC12 (DnaJ heat shock protein family (Hsp40) member C12)
- GOLT1B (golgi transport 1B)
- HNRNPH2 (heterogeneous nuclear ribonucleoprotein H2)

Targets supported by HITS-CLIP, qCLASH (50):
- ACBD3 (acyl-CoA binding domain containing 3)
- AFG3L2 (AFG3 like matrix AAA peptidase subunit 2)
- ANKRD36C (ankyrin repeat domain 36C)
- ARHGEF17 (Rho guanine nucleotide exchange factor 17)
- ATP5PO (ATP synthase peripheral stalk subunit OSCP)
- BDNF (brain derived neurotrophic factor)
- CAV1 (caveolin 1)
- CCDC80 (coiled-coil domain containing 80)
- CLIC4 (CLIC family member 4)
- CRELD2 (CRELD disulfide isomerase 2)
- CSTF3 (cleavage stimulation factor subunit 3)
- DHX29 (DExH-box helicase 29)
- ENSG00000268400
- ENSG00000285589
- GLUD1 (glutamate dehydrogenase 1)
- GNG5 (G protein subunit gamma 5)
- HCCS (holocytochrome c synthase)
- HEY1 (hes related family bHLH transcription factor with YRPW motif 1)
- HMGCS2 (3-hydroxy-3-methylglutaryl-CoA synthase 2)
- HSPBP1 (HSPA (Hsp70) binding protein 1)
- IGF2R (insulin like growth factor 2 receptor)
- INTS14 (integrator complex subunit 14)
- ITGA1 (integrin subunit alpha 1)
- ITPK1 (inositol-tetrakisphosphate 1-kinase)
- KIF26B (kinesin family member 26B)
- KRT18 (keratin 18)
- MOV10 (Mov10 RNA helicase)
- MYO1E (myosin IE)
- NIT2 (nitrilase family member 2)
- NOMO1 (NODAL modulator 1)
- PAPPA (pappalysin 1)
- PDCD6IP (programmed cell death 6 interacting protein)
- PFKFB4 (6-phosphofructo-2-kinase/fructose-2,6-biphosphatase 4)
- PM20D2 (peptidase M20 domain containing 2)
- PML (PML nuclear body scaffold)
- RABL6 (RAB, member RAS oncogene family like 6)
- RALGAPA2 (Ral GTPase activating protein catalytic subunit alpha 2)
- RPL36A (ribosomal protein L36a)
- SMC5 (structural maintenance of chromosomes 5)
- SPIRE1 (spire type actin nucleation factor 1)
- SRGAP2 (SLIT-ROBO Rho GTPase activating protein 2)
- STK39 (serine/threonine kinase 39)
- TBCD (tubulin folding cofactor D)
- TCTN2 (tectonic family member 2)
- THOC2 (THO complex subunit 2)
- TMX2-CTNND1 (TMX2-CTNND1 readthrough (NMD candidate))
- TUBGCP3 (tubulin gamma complex component 3)
- WASHC4 (WASH complex subunit 4)
- ZC3H8 (zinc finger CCCH-type containing 8)
- ZFAND3 (zinc finger AN1-type containing 3)

Targets supported by Luciferase Reporter Assay (1):
CDKL2

Targets supported by Luciferase Reporter Assay, PAR-CLIP (1):
- MYB (MYB proto-oncogene, transcription factor)

Targets supported by Microarrays (213):
SPDL1, GPN3, AMTN, SLC25A27, ASCL1, PCDHB3, FGB, SGO2, KLRC3, GEN1, DCLRE1B, SAAL1, PIH1D2, FLRT3, NCAPH2, HROB, ZNF506, EXO1, ZNF681, SPC25, NR3C2, ZMAT1, LRRTM4, PLK4, DHFR,
H3C7, H2BC11, TAFA2, B3GALT2, OR52E2, WDR62, AOAH, FIGNL1, IMMP1L, DDIAS, MARCHF3, BLM, IFT122, CDKN2C, CYP4F12, ZFPM2, TLR1, PRRT3, IL15, LGR5, JPT2, LRR1, DIAPH3, CEP78, REXO5,
H2BC10, CENPL, RASGEF1B, CAPN6, CKS2, ZNF92, PRR16, KIF2C, OXCT1, TMEM106C, DSN1, APOBEC3B, ZNF594, EPGN, MAP9, NSUN6, TTF2, XYLB, CARD16, APOLD1, LIPH, KHDRBS3, NUDT17, TACC3, DLEU1,
H4C15, FANCL, CHAF1A, NEIL3, H2BC26, ZNF492, PSMC3IP, FBXL7, NRG4, ZNF730, RNFT2, HDDC3, GLE1, GINS3, AGMO, NCAPH, PDAP1, MBOAT1, CDCA3, RBBP8, H1-5, NDC80, FANCG, LRRC46, ZBTB26,
NDST3, ZNF93, DARS2, ZNF502, KLHL4, FANCM, HSD17B13, SULT1E1, ATP10B, MXD3, ZNF630, TTK, ODAD2, CDKN3, KNSTRN, CEP128, KIF4A, CENPE, SKA1, ESCO2, STPG1, DTL, AUNIP, ZWINT, ZNF215,
RAD51, PBLD, FBXO43, PIMREG, GRID2, SPART-AS1, RHNO1, TRAIP, TMEFF2, HFE, RAD51B, WDR76, CCDC34, PRIM2, ADH1C, PRIM1, SEPTIN8, POLE2, ZNF518A, ZIK1, KCNJ5-AS1, CDC25C, SULT1B1, CNTRL, ZNF486,
SUV39H1, BUB1B, GINS2, CCDC3, L2HGDH, CDH7, RAD54L, PGCKA1, SKA3, FANCE, VPS36, MCUB, MTERF2, SMPX, TSPAN17, PRTFDC1, H2BC21, ADD2, C6orf89, PCDH15, TPRG1, ZNF610, FEZF1, MND1, STATH,
UBE2T, PCDHB8, CENPH, OSGEP, PRR11, PEX3, CARHSP1, XRCC2, SPC24, FGG, POC1A, FANCB, H3C8, BAIAP2L1, GNG11, TTC14, CCDC15, DLX2, NAGA, H4C14, CHAF1B, DDB2, DHRS11, RAD18, ZNF586,
ZNF772, ERAP2, HOXC5, STEAP4, HPGD, MED16, ZNF33B, CCDC77, PTTG1, KIF15, SMYD2, CYP4F11, RPL39L

Targets supported by Microarrays, PAR-CLIP (115):
- PLCE1 (phospholipase C epsilon 1)
- GPAM (glycerol-3-phosphate acyltransferase, mitochondrial)
- NFIB (nuclear factor I B)
- NEK2 (NIMA related kinase 2)
- ENSA (endosulfine alpha)
- SPAG5 (sperm associated antigen 5)
- NLRP11 (NLR family pyrin domain containing 11)
- FOXM1 (forkhead box M1)
- NAA40 (N-alpha-acetyltransferase 40, NatD catalytic subunit)
- ADGRG2 (adhesion G protein-coupled receptor G2)
- ATAD2 (ATPase family AAA domain containing 2)
- CDCA8 (cell division cycle associated 8)
- ZNF85 (zinc finger protein 85)
- CDCA5 (cell division cycle associated 5)
- NUDCD2 (NudC domain containing 2)
- MAD2L1 (mitotic arrest deficient 2 like 1)
- PHACTR2 (phosphatase and actin regulator 2)
- MCM8 (minichromosome maintenance 8 homologous recombination repair factor)
- ZNF530 (zinc finger protein 530)
- AIP (AHR interacting HSP90 co-chaperone)
- H2AC15 (H2A clustered histone 15)
- MON1B (MON1 vesicular trafficking associated B)
- H2AC21 (H2A clustered histone 21)
- REEP4 (receptor accessory protein 4)
- ORC1 (origin recognition complex subunit 1)
- TMEM109 (transmembrane protein 109)
- RAB15 (RAB15, member RAS oncogene family)
- CPM (carboxypeptidase M)
- HDGF (heparin binding growth factor)
- WDHD1 (WD repeat and HMG-box DNA binding protein 1)
- FEN1 (flap structure-specific endonuclease 1)
- PCDH10 (protocadherin 10)
- CMBL (carboxymethylenebutenolidase homolog)
- ZNF726 (zinc finger protein 726)
- RAD51AP1 (RAD51 associated protein 1)
- FIRRM (FIGNL1 interacting regulator of recombination and mitosis)
- DYNC2I2 (dynein 2 intermediate chain 2)
- BUB1 (BUB1 mitotic checkpoint serine/threonine kinase)
- CEP85 (centrosomal protein 85)
- KIF18B (kinesin family member 18B)
- TPX2 (TPX2 microtubule nucleation factor)
- SVIP (small VCP interacting protein)
- BIRC5 (baculoviral IAP repeat containing 5)
- CHML (CHM like Rab escort protein)
- CDK1 (cyclin dependent kinase 1)
- ST3GAL2 (ST3 beta-galactoside alpha-2,3-sialyltransferase 2)
- CBLN2 (cerebellin 2 precursor)
- MTFR2 (mitochondrial fission regulator 2)
- TROAP (trophinin associated protein)
- CENPQ (centromere protein Q)
- DONSON (DNA replication fork stabilization factor DONSON)
- SEMA3D (semaphorin 3D)
- DEPDC1B (DEP domain containing 1B)
- FANCC (FA complementation group C)
- RPRD1B (regulation of nuclear pre-mRNA domain containing 1B)
- RFC4 (replication factor C subunit 4)
- HMGN5 (high mobility group nucleosome binding domain 5)
- H2AC20 (H2A clustered histone 20)
- ZDHHC12 (zDHHC palmitoyltransferase 12)
- CASP2 (caspase 2)
- H2AX (H2A.X variant histone)
- BRCA2 (BRCA2 DNA repair associated)
- PPIL2 (peptidylprolyl isomerase like 2)
- CDK4 (cyclin dependent kinase 4)
- E2F1 (E2F transcription factor 1)
- NR2C2AP (nuclear receptor 2C2 associated protein)
- MMS22L (MMS22 like, DNA repair protein)
- POLD3 (DNA polymerase delta 3, accessory subunit)
- INPP4B (inositol polyphosphate-4-phosphatase type II B)
- EXPH5 (exophilin 5)
- MCM2 (minichromosome maintenance complex component 2)
- PCLAF (PCNA clamp associated factor)
- GMNN (geminin DNA replication inhibitor)
- MCM10 (minichromosome maintenance 10 replication initiation factor)
- DCLK2 (doublecortin like kinase 2)
- TRIM14 (tripartite motif containing 14)
- VRK1 (VRK serine/threonine kinase 1)
- TMEM218 (transmembrane protein 218)
- GINS1 (GINS complex subunit 1)
- ALG6 (ALG6 alpha-1,3-glucosyltransferase)
- MCM5 (minichromosome maintenance complex component 5)
- NRM (nurim)
- CDCA2 (cell division cycle associated 2)
- H2AC6 (H2A clustered histone 6)
- ACAD9 (acyl-CoA dehydrogenase family member 9)
- DHCR7 (7-dehydrocholesterol reductase)
- CDK2 (cyclin dependent kinase 2)
- SGO1 (shugoshin 1)
- CAVIN1 (caveolae associated protein 1)
- KNTC1 (kinetochore associated 1)
- KIF20A (kinesin family member 20A)
- ZNF300 (zinc finger protein 300)
- EPDR1 (ependymin related 1)
- H2BC5 (H2B clustered histone 5)
- ZNF682 (zinc finger protein 682)
- KIF24 (kinesin family member 24)
- TMUB1 (transmembrane and ubiquitin like domain containing 1)
- PARP16 (poly(ADP-ribose) polymerase family member 16)
- HAUS5 (HAUS augmin like complex subunit 5)
- ARHGAP11A (Rho GTPase activating protein 11A)
- POLA2 (DNA polymerase alpha 2, accessory subunit)
- LRATD1 (LRAT domain containing 1)
- ELF3 (E74 like ETS transcription factor 3)
- UCP2 (uncoupling protein 2)
- FAM111B (FAM111 trypsin like peptidase B)
- GCHFR (GTP cyclohydrolase I feedback regulator)
- PKMYT1 (protein kinase, membrane associated tyrosine/threonine 1)
- CCNB2 (cyclin B2)
- IQGAP3 (IQ motif containing GTPase activating protein 3)
- NLRX1 (NLR family member X1)
- RIMKLB (ribosomal modification protein rimK like family member B)
- CTDSP1 (CTD small phosphatase 1)
- CHMP6 (charged multivesicular body protein 6)
- KIF22 (kinesin family member 22)
- GREB1L (GREB1 like retinoic acid receptor coactivator)

Targets supported by Microarrays, PAR-CLIP, RIP-Seq (2):
- DNMT1 (DNA methyltransferase 1)
- PLK1 (polo like kinase 1)

Targets supported by Microarrays, PAR-CLIP, qCLASH (4):
- GABRQ (gamma-aminobutyric acid type A receptor subunit theta)
- ATAD5 (ATPase family AAA domain containing 5)
- MCM4 (minichromosome maintenance complex component 4)
- ZNF107 (zinc finger protein 107)

Targets supported by Microarrays, RIP-Seq (1):
- AKR1C2 (aldo-keto reductase family 1 member C2)

Targets supported by Microarrays, qCLASH (4):
ZNF430, HECTD3, CKS1B, RPA2

Targets supported by PAR-CLIP (2126):
ABCA7, ABCC2, ABCF3, ABHD12, ABHD14B, ABHD16B, ABHD6, ABLIM1, ACADS, ACD, ACE, ACIN1, ACOT11, ACOT13, ACOT2, ACSF3, ACTMAP, ACVR1, ADA, ADAM15, ADAM19, ADAM8, ADAMTS17, ADAMTS20, ADAMTS5,
ADAMTS6, ADAT3, ADCY10, ADGRG6, ADIPOR2, ADIRF, ADM5, ADNP2, ADPGK, ADPRHL1, ADSL, AEBP2, AFG2A, AFG2B, AFM, AGPAT3, AGPS, AHCY, AHDC1, AHR, AHRR, AHSA1, AIF1L, AIMP2, AJAP1,
AK2, AKAP8, AKIRIN2, AKR1E2, AKT1S1, AL035425.2, AL590132.1, ALDH1A3, ALDH9A1, ALG10, ALG11, ALG14, ALOXE3, ALPI, ALS2, AMDHD2, AMER1, AMH, AMIGO1, AMIGO2, AMPD2, AMPD3, ANAPC13, ANKEF1, ANKLE1,
ANKRD10, ANKRD13B, ANKRD13D, ANKRD37, ANKRD42, ANKRD49, ANKRD9, ANKS6, ANO1, ANO2, ANO6, ANP32A, ANXA2, AOC3, AOPEP, AP1B1, AP1S1, AP1S3, AP2M1, AP3S2, AP5B1, APBA2, APC, APH1B, APIP,
APLN, APOBEC3F, APOE, APOOL, APTX, AQP3, AR, ARAP3, AREG, AREL1, ARF5, ARHGAP1, ARHGAP31, ARHGAP39, ARHGAP45, ARHGEF10L, ARHGEF16, ARHGEF19, ARHGEF2, ARHGEF39, ARHGEF6, ARID3A, ARL1, ARL3, ARL5A,
ARMC10, ARMC9, ARMCX5-GPRASP2, ARPC4, ARPC5, ARRB1, ARSA, ASB4, ASB6, ASPHD1, ASPHD2, ASXL2, ATAD3A, ATAD3B, ATF1, ATF4, ATF6, ATG12, ATG2A, ATG4C, ATG4D, ATG5, ATOSA, ATP13A1, ATP5F1C,
ATP5PF, ATP6AP2, ATP6V0E2, ATP6V1D, ATP6V1E2, ATP6V1F, ATP8B1, ATP8B2, ATXN7-1, AUTS2, AZGP1, AZIN1, B3GALT6, B3GAT3, B3GNT3, B3GNT5, B4GALNT1, B4GALNT3, B4GALT1, B4GAT1, BACH1, BAHCC1, BAK1, BANF1, BBC3,
BBS10, BBS7, BBS9, BCCIP, BCKDK, BCL11A, BCL2L1, BCL2L12, BCL2L13, BCL7C, BCORL1, BEX3, BICD2, BKGD, BLCAP, BLOC1S2, BLOC1S6, BLZF1, BMAL2, BMPR1A, BMX, BPNT1, BRD7, BRINP2, BROX,
BRSK2, BSCL2, BTBD2, BTN2A1, BTN3A1, BUB3, BZW2, C11orf58, C12orf76, C13orf46, C14orf119, C15orf40, C16orf90, C19orf25, C19orf48P, C1GALT1, C1orf198, C1orf210, C1orf226, C1orf35, C1orf74, C1QBP, C1QTNF12, C1QTNF6, C1RL,
C21orf58, C2orf42, C2orf68, C2orf69, C2orf72, C5AR1, C5orf15, C5orf22, C6orf47, C6orf62, C8orf33, C8orf76, C8orf90, CA12, CA4, CA8, CAAP1, CACNA2D2, CACNG3, CADM1, CALCOCO1, CALCRL, CALD1, CALHM5, CALM3,
CAPG, CAPN1, CAPN14, CAPS, CARD6, CARD8, CASP7, CASP8, CASP8AP2, CASP9, CASR, CATSPERG, CAV2, CBARP, CBFA2T2, CBL, CBR1, CBX2, CBX3, CCAR1, CCDC102B, CCDC126, CCDC134, CCDC14, CCDC149,
CCDC32, CCDC59, CCDC63, CCDC71L, CCDC85B, CCDC86, CCDC88C, CCDC9, CCL22, CCL3, CCN3, CCNG2, CCNK, CCNL2, CCNQ, CCR3, CCR4, CCR5, CCSAP, CCT6B, CD101, CD109, CD180, CD200R1, CD209,
CD274, CD2BP2, CD320, CD3E, CD4, CD48, CD63, CD68, CD74, CD80, CD86, CD9, CDA, CDADC1, CDC25B, CDC34, CDC37, CDC42BPG, CDC42EP1, CDC42EP4, CDC50B, CDC73, CDCP1, CDH24, CDKL5,
CDKN1A, CDKN1B, CDPF1, CDR2L, CDSN, CEACAM1, CEBPB, CEP120, CEP164, CEP20, CEP44, CEPT1, CERS2, CES2, CFAP68, CFAP97, CFL1, CGGBP1, CGREF1, CHAC1, CHAMP1, CHCHD2, CHCHD3, CHD1L, CHEK1,
CHI3L2, CHMP2B, CHPF2, CHRM4, CHRNA10, CHRNA6, CHRNA7, CHRNB1, CHRNG, CHST3, CHST7, CHSY1, CHTF8, CHTOP, CHUK, CHURC1, CIAO2A, CIB2, CIDEB, CIPC, CITED4, CKAP2, CKAP4, CKB, CLASRP,
CLDN12, CLDN14, CLDN15, CLDN3, CLDN4, CLDND1, CLIC1, CLN6, CLN8, CLP1, CLSPN, CLTB, CMPK1, CMTR2, CNGA2, CNOT12, CNOT3, CNOT8, COA7, COG8, COL27A1, COLEC10, COMMD1, COMMD10, COMMD4,
COPS4, COPZ1, COQ4, COQ8A, COQ8B, COTL1, COX17, COX19, COX20, COX4I1, CPLX1, CPNE8, CPO, CPS1, CPTP, CRAMP1, CRAT, CRB3, CRCP, CRCT1, CREBZF, CRIP2, CRK, CRTC2, CSNK1D,
CSNK2A3, CSTPP1, CTNNA1, CTSC, CTSL, CTSS, CUEDC1, CUTA, CUX1, CWC22, CWC25, CXCL8, CYB561A3, CYB561D1, CYB5B, CYB5R3, CYC1, CYP1A1, CYP26A1, CYP2U1, CYP2W1, CYREN, CYSTM1, CYTH1, CYTH2,
CYTH3, CYTH4, DAB2, DACT1, DACT2, DAP3, DAPP1, DAZAP2, DCAF7, DCAKD, DCPS, DCTN6, DCTPP1, DCUN1D1, DCUN1D2, DCUN1D5, DDAH1, DDRGK1, DDX20, DDX27, DDX39B, DDX47, DENND11, DERA, DERL1,
DEXI, DGKZ, DHDDS, DHH, DHODH, DHRS12, DHRS13, DHX34, DIMT1, DIPK1A, DIPK1B, DIPK2A, DIS3, DKC1, DLAT, DMAC2, DNAAF3, DNAH11, DNAH5, DNAI4, DNAI7, DNAJA3, DNAJB12, DNAJB2, DNAJB4,
DNAJB9, DNAJC14, DNAJC16, DNAJC9, DNASE1, DNASE2, DNTTIP1, DNTTIP2, DOCK8, DPH3, DPH6, DPH7, DPM2, DPP9, DPT, DPYSL5, DRG2, DSC3, DTWD1, DTX3L, DUOXA2, DUSP10, DUSP12, DUSP28, DUT,
DYNC2LI1, DYRK1B, DZANK1, E2F4, EARS2, EBNA1BP2, EDA2R, EEF2K, EEF2KMT, EEIG2, EFHD2, EGFR, EHBP1L1, EHHADH, EIF2AK2, EIF2B5, EIF2S2, EIF3D, EIF4E2, ELF4, ELOVL4, EMB, EMC7, EMC9, EML6,
EMP3, ENHO, ENO1, ENO3, ENSG00000198211, ENSG00000258311, ENSG00000258881, ENSG00000260836, ENSG00000274874, ENSG00000286143, ENSG00000286268, ENTPD1, ENTPD5, ENTR1, ENY2, EPHA1, EPHB3, EPN1, EPOP, EPPK1, EPS15L1, EPS8L2, ERBB2, ERBB3, ERCC2,
ERCC6L2, EREG, ERG28, ERGIC1, ERLEC1, ERP29, ERRFI1, ERVK3-1, ESD, ESYT2, ETFRF1, EVA1B, EVI2B, EXD3, EXOC7, EXOG, EXOSC7, EXOSC8, FAM13A, FAM161A, FAM169A, FAM177A1, FAM193A, FAM20B, FAM20C,
FAM234A, FAM50A, FAM53C, FAM78A, FAM81A, FAM89B, FARS2, FASTK, FASTKD5, FBH1, FBLIM1, FBLN5, FBRSL1, FBXL12, FBXL14, FBXL19, FBXL2, FBXL4, FBXL6, FBXO25, FBXO27, FBXO48, FBXW8, FCHO1, FDPS,
FGF18, FGF19, FHIP2A, FHOD1, FIZ1, FKBP11, FKBP15, FKBP1B, FKBP1C, FKBP4, FLRT2, FLVCR1, FLVCR2, FMC1, FMNL1, FNBP1, FNDC10, FNDC4, FOSB, FOSL1, FOXC1, FOXK2, FOXL1, FOXRED2, FPGS,
FRAT2, FRG1, FRMD3, FRMD8, FSAF1, FSBP, FSCN1, FTL, FUCA1, FUCA2, FUNDC1, FZD2, FZD8, FZR1, G6PC3, GAA, GABARAP, GADD45A, GADD45GIP1, GALNT3, GALNT5, GALNTL6, GAS2L1, GBA2, GBP2,
GBP6, GCC1, GCH1, GCLC, GCM2, GCNT3, GDE1, GDF15, GDF6, GDPD3, GDPD5, GFER, GGA1, GGH, GJB3, GJC2, GJD2, GLA, GLDC, GLIS2, GLRX5, GLUL, GM2A, GMEB2, GMPR,
GNA11, GNAL, GNAT1, GNL2, GNPDA1, GOSR1, GOSR2, GPATCH2, GPATCH3, GPBP1L1, GPC1, GPR107, GPR108, GPR174, GPR87, GPSM1, GRK2, GRM1, GRPEL1, GRTP1, GRWD1, GSE1, GSPT2, GSTM2, GSTO1,
GTF2E1, GTF2F1, GTF2H2, GTPBP1, GTPBP2, GUCA1B, GUSB, H1-0, H2AC11, H2AC14, H2BC13, H3-3B, H3C12, H4C5, HAGH, HAPLN3, HAS3, HAUS3, HBE1, HCLS1, HDDC2, HDGFL2, HDHD5, HDIP1, HEATR3,
HELZ2, HES2, HGS, HID1, HINT1, HINT3, HIP1R, HIPK4, HIST1H3B, HLA-A, HLA-B, HLA-F, HM13, HMGB3, HMGCL, HMGCR, HMGXB3, HNF1B, HNRNPA0, HNRNPH1, HNRNPU, HNRNPUL1, HOMER2, HOXA10, HOXA7,
HOXB4, HOXB8, HOXC11, HP1BP3, HPS4, HRK, HS3ST3A1, HSBP1, HSD17B10, HSD17B4, HSPB1, HYCC1, ICE2, IER5L, IFFO1, IFI30, IFI44, IFIT5, IFITM1, IFITM2, IFITM3, IFNAR2, IFNGR1, IFNGR2, IFNLR1,
IFT74, IGF2BP1, IGF2BP2, IGFBPL1, IGHMBP2, IGSF1, IKZF1, IKZF2, IL17RD, IL21R, IL2RB, IL4R, IL6, IL6R, IL7R, ILK, ILRUN, IMP3, IMPA1, IMPDH2, INAVA, ING3, ING5, INHBA, INHBE,
INO80, INO80C, INO80E, INPP5A, INPP5K, INSM1, INSM2, INTS15, IPO4, IPPK, IQUB, IRAK1, IRAK1BP1, IRF1, IRF4, IRF6, IRF7, ISOC2, ISY1, ITGA3, ITGB1, ITPRIPL1, IVD, IWS1, JCAD,
JDP2, JMJD1C, JMJD8, JPH2, JPT1, JUN, JUND, KAT2A, KBTBD6, KCNC3, KCNC4, KCND3, KCNH3, KCNH6, KCNJ14, KCNJ5, KCNK17, KCNK3, KCNN1, KCNU1, KCTD10, KCTD2, KCTD5, KCTD7, KDELR2,
KDM4A, KDM6B, KIAA0040, KIAA0319L, KIF12, KIFC3, KL, KLB, KLC4, KLF10, KLF11, KLF13, KLF16, KLF3, KLF6, KLHL21, KLHL22, KLHL28, KLHL5, KLK10, KMT5C, KPNA2, KRI1, KRR1, KRT19,
KRTAP10-10, KRTAP4-1, KRTAP4-12, KRTAP4-4, KRTCAP2, KRTCAP3, KSR1, KY, KYAT1, KYNU, LACTB, LAD1, LAMB3, LAMC2, LAMP3, LAMTOR1, LAMTOR4, LAMTOR5, LARGE2, LAS1L, LCMT1, LCORL, LDHB, LDOC1, LEO1,
LEPROTL1, LETMD1, LGALS3BP, LGI3, LGI4, LGMN, LGR6, LHFPL5, LHX6, LIF, LIMA1, LIMD1, LIMK1, LIMS1, LIN28B, LITAF, LLGL1, LLGL2, LMAN1, LMAN2, LMBRD1, LMNB2, LNPK, LNX2, LOC112694756,
LRCH4, LRFN4, LRP5, LRP6, LRRC20, LRRC57, LRRC58, LRRC8A, LRRC8C, LRRC8E, LRWD1, LSM12, LSM14A, LSM4, LSMEM2, LSR, LUC7L2, LUM, LY6G5B, LY75, LYAR, LYPLAL1, LYRM7, M6PR, MAB21L1,
MAGEA11, MAGEB1, MAGT1, MAL2, MAN1B1, MAN2C1, MANEA, MANF, MAP1LC3B, MAP2K2, MAP3K13, MAP7D1, MAP7D2, MAPK13, MAPK6, MAPKAPK3, MARCHF8, MAST4, MBD3, MBIP, MBP, MBTPS1, MC1R, MCAM, MCCC2,
MCPH1, MDC1, MDGA1, MEA1, MEAK7, MECP2, MED19, MED21, MED28, MED4, MED6, MED7, MEF2C, MELTF, MESD, MEST, METTL13, METTL17, METTL21A, METTL2A, METTL6, METTL8, MFAP3, MFSD12, MGARP,
MGAT1, MGAT2, MGME1, MGRN1, MIB1, MIB2, MICAL1, MICB, MIEF2, MIGA2, MIIP, MIS12, MISP, MKRN2, MKX, MLEC, MLLT1, MMP24OS, MOB1B, MOB2, MOB3A, MOB3B, MOGS, MORC2, MORC3,
MOSMO, MOXD1, MPDU1, MPHOSPH9, MPZ, MPZL2, MR1, MRFAP1L2, MRGPRF, MROH1, MRPL11, MRPL19, MRPL36, MRPL37, MRPL43, MRPL51, MRPL54, MRPS26, MRPS30, MRPS34, MRTFA, MRTO4, MS4A1, MSMP, MSN,
MST1R, MSX1, MT-ND1, MTA1, MTARC1, MTARC2, MTCH2, MTG2, MTMR1, MTREX, MTX3, MUC13, MUC16, MUC3A, MUTYH, MVB12B, MX1, MXD1, MXRA8, MYADM, MYCL, MYD88, MYEOV, MYH1, MYH13,
MYLK3, MYO15A, MYO1B, MYO1G, MYOCD, MYPOP, N4BP1, NAA10, NAA11, NAA20, NABP2, NAE1, NANP, NARS1, NAV3, NCBP2, NCLN, NCS1, NCSTN, NDUFA11, NDUFA2, NDUFAB1, NDUFAF3, NDUFAF4, NDUFB11,
NDUFS2, NDUFS3, NDUFS6, NDUFV1, NDUFV3, NECAB3, NECTIN1, NECTIN2, NEU3, NEU4, NFATC2IP, NFIX, NFKBIA, NFKBIB, NFXL1, NFYA, NGFR, NGRN, NHERF1, NINJ1, NIP7, NIPAL1, NIPAL3, NIPSNAP3A, NKIRAS2,
NKX3-1, NMD3, NME6, NMU, NNMT, NOLC1, NOM1, NOPCHAP1, NOSIP, NOTCH1, NPC1L1, NPDC1, NPHP4, NPIPA1, NPW, NPY1R, NR2F2, NRIP3, NSDHL, NSMCE3, NSMF, NSUN4, NTN1, NTSR1, NUCLEOLIN,
NUDC, NUDCD1, NUDT19, NUDT8, NXF1, OASL, OAZ1, OAZ2, OCLN, ODAD3, ODAPH, ODF2, OGFOD2, OLFM4, OLFML2A, OLR1, ONECUT2, ONECUT3, OPA3, OPLAH, OR9Q1, ORAI2, ORC5, OSBPL1A, OSGIN1,
OSGIN2, OTOP2, OTUD4, OVGP1, OVOL1, P2RX6, P2RY6, P2RY8, P3H1, P3H2, P3H4, PA2G4, PABPC4L, PABPC5, PABPN1, PAFAH1B2, PAFAH1B3, PAK3, PAK4, PALD1, PAN2, PANK2, PANX2, PAPSS2, PAQR3,
PAQR4, PARD6B, PARD6G, PARK7, PARP1, PARP14, PAX6, PCBD1, PCBP4, PCDHB2, PCGF1, PCYT1A, PDCD1LG2, PDE4A, PDE9A, PDGFB, PDK2, PDLIM5, PDP1, PDP2, PEA15, PERP, PEX12, PEX13, PEX16,
PFKFB3, PFN2, PGGHG, PGM2, PGRMC1, PHAF1, PHETA2, PHF10, PHF21A, PHF23, PHF6, PHLDA2, PHLDA3, PHOSPHO1, PI4K2A, PIAS4, PIBF1, PIDD1, PIGA, PIGC, PIGL, PIGN, PIGQ, PIGS, PIGV,
PIGW, PIK3C2A, PIK3CD, PIM2, PIP4P1, PISD, PKD1, PKN1, PKP1, PKP3, PLAC8, PLCD3, PLCL2, PLCXD2, PLD6, PLEKHA8, PLEKHG2, PLEKHG3, PLEKHG6, PLOD1, PLPP3, PLPPR2, PLSCR1, PLXNB3, PMEPA1,
PMF1-BGLAP, PNKD, PNPLA5, POC1B-GALNT4, POFUT2, POGK, POGLUT1, POGLUT3, POLD2, POLD4, POLDIP3, POLG, POLG2, POLL, POLM, POLR1D, POLR2A, POLR2E, POLR2J, POLR2J3, POM121, POP4, POP5, POTEI, POU6F1,
PPAN-P2RY11, PPARD, PPDPF, PPIA, PPIC, PPM1G, PPP1R10, PPP1R11, PPP1R12C, PPP1R13L, PPP1R15A, PPP1R15B, PPP1R16A, PPP1R3D, PPP2CA, PPP2R5B, PPP3R1, PPP4C, PPP4R2, PPT2, PPTC7, PRCC, PRCP, PRDM10, PRDM11,
PRDX6, PRG4, PRKAB1, PRKAR2A, PRKCD, PRKCH, PRLHR, PRMT1, PROCR, PROSER2, PRPF38A, PRPS1, PRSS22, PRSS56, PRSS8, PRUNE1, PSMA2, PSMA4, PSMA7, PSMB2, PSMB4, PSMD9, PSME2, PSPC1, PTAR1,
PTCD1, PTCH1, PTDSS1, PTGES2, PTK7, PTMS, PTPN14, PTPN2, PTPN23, PTPN9, PTPRS, PTRH2, PTTG1IP, PURG, PUS7, PVR, PXDC1, PYM1, QSOX1, R3HDM4, RAB11A, RAB11FIP3, RAB11FIP5, RAB13, RAB14,
RAB17, RAB35, RAB3A, RAB3D, RAB3IL1, RAB40C, RAB4B, RAB5B, RAB6A, RAB6D, RABGGTB, RABL3, RAC2, RAC3, RACK1, RAD9A, RAF1, RAG1, RALBP1, RAN, RANBP1, RANBP3, RANBP9, RARS2, RASAL3,
RASEF, RASGRP4, RASL10B, RASSF3, RASSF9, RBAK, RBBP9, RBL2, RBM23, RBM48, RBM7, RBMX, RBPJ, RBPMS, RBSN, RBX1, RCAN3, RCC1, RCCD1, RCE1, RCL1, RCN2, RDH10, RECQL4, RELB,
RELT, REST, REXO1, RFLNB, RFNG, RFTN1, RFX5, RFXANK, RGL3, RHBDD1, RHOC, RHOD, RHOF, RHOG, RHOQ, RHOT2, RIN3, RIPK4, RIT1, RLIM, RMI2, RNASEL, RND3, RNF111, RNF121,
RNF122, RNF123, RNF149, RNF170, RNF187, RNF19B, RNF2, RNF34, RNF4, RNF40, RNF41, RNF6, RPAP1, RPIA, RPL10, RPL11, RPL14, RPL15, RPL22, RPL23, RPL27A, RPL28, RPL39, RPL3L, RPL4,
RPL7A, RPLP2, RPP14, RPP25, RPP30, RPS11, RPS13, RPS19, RPS20, RPS24, RPS27AP5, RPS29, RPS4X, RPS4Y1, RPS6KA4, RRBP1, RRP36, RRP7A, RRP9, RSBN1L, RSKR, RSPH9, RSRC1, RSRP1, RSU1,
RTF1, RTF2, RTL8C, RUNDC1, RUNX1, RUNX3, RWDD2A, RXRB, RYK, RYR1, S100A16, S100A6, S1PR1, SACK1A, SACK1G, SACK1H, SAMD1, SAMD10, SAMD4B, SAMD9L, SAR1B, SARDH, SBF1, SCAF1, SCAMP2,
SCAMP5, SCAND3, SCARB1, SCNN1A, SCYL1, SDC1, SDF2, SEC11A, SEC13, SEC14L5, SEC22C, SEC62, SECTM1, SELENOI, SELENOK, SEMA3A, SEMA4G, SERF1A, SERF2, SERPINB5, SERPINB7, SERPINB8, SERTAD1, SETD3, SETD7,
SF3A1, SF3A2, SFMBT2, SFN, SFPQ, SFT2D3, SFTPB, SGMS1, SGPP1, SGSH, SGSM3, SGTA, SH2B2, SH2D4A, SH3BP2, SH3GL1, SH3GLB2, SHISA3, SHISA4, SHMT1, SHPK, SHQ1, SIGLEC1, SIGMAR1, SIM2,
SIRT2, SIRT7, SIVA1, SIX2, SKP1, SLAMF1, SLC12A9, SLC16A5, SLC22A31, SLC25A10, SLC25A13, SLC25A17, SLC25A20, SLC25A25, SLC25A38, SLC25A39, SLC25A42, SLC25A43, SLC25A46, SLC27A1, SLC29A3, SLC30A6, SLC30A8, SLC35A3, SLC35E2B,
SLC35F5, SLC35G1, SLC37A4, SLC39A7, SLC41A1, SLC44A4, SLC48A1, SLC52A1, SLC67A2, SLC6A16, SLC6A5, SLC7A6, SLC8B1, SLC9A3, SLCO2A1, SLCO4A1, SLFN11, SLFN5, SLX4, SMAP2, SMARCA1, SMARCD2, SMARCD3, SMARCE1, SMDT1,
SMG5, SMG7, SMG8, SMIM12, SMIM26, SMIM3, SMIM7, SMN1, SMOX, SMTN, SNAPC2, SNAPC5, SNPH, SNRNP48, SNRNP70, SNRPB2, SNRPD3, SNRPE, SNU13, SNUPN, SNX18, SNX24, SNX3, SNX8, SNX9,
SOCS1, SOCS2, SOCS3, SOD1, SOWAHB, SOX13, SP100, SP6, SPACA9, SPADH, SPAG7, SPART, SPECC1, SPEG, SPHK2, SPIDR, SPIN4, SPINDOC, SPINK2, SPOCD1, SPOCK1, SPPL2A, SPRING1, SPRR2D, SPRTN,
SPRY1, SPTLC2, SQSTM1, SREBF1, SREK1IP1, SRF, SRGAP2C, SRP14, SRSF4, SRSF6, SSBP3, SSPN, SSPOP, SSR1, ST3GAL1, ST6GALNAC4, STAG2, STARD3NL, STAT3, STAT6, STC2, STIMATE-MUSTN1, STING1, STK11, STK25,
STMN1, STMP1, STOM, STOML2, STPG2, STRADB, STX11, STX2, STX5, STX6, STX7, SUB1, SUGP1, SUMO3, SUPT7L, SURF6, SWSAP1, SYDE2, SYF2, SYNE2, SYNGR1, SYNPO, SYS1, SYT7, SYVN1,
SZRD1, TAB2, TACC2, TACR2, TAF1D, TAF3, TAF5L, TAF7, TANGO2, TANGO6, TAOK3, TAPBP, TAS1R3, TAX1BP1, TBC1D10B, TBC1D24, TBC1D25, TBC1D5, TBC1D8, TBCCD1, TBKBP1, TBL3, TBX3, TCEA2, TCEAL4,
TCEAL9, TCF20, TCF7, TCIM, TCTN1, TEAD2, TEAD3, TECR, TEDC2, TELO2, TENT2, TENT5A, TEP1, TERF2, TESK1, TEX15, TEX261, TEX264, TFAP2A, TFAP4, TFB2M, TFCP2, TFDP1, TFEB, TFPI,
TGFB1, TGIF1, THAP10, THAP4, THAP6, THEMIS2, THOP1, THUMPD1, THY1, TIA1, TIAL1, TIMM21, TIMM9, TIMP1, TINCR, TINF2, TIPE1, TJP3, TKT, TLE2, TM6SF2, TMA16, TMBIM6, TMC4, TMC5,
TMCO4, TMEM100, TMEM11, TMEM123, TMEM138, TMEM139, TMEM165, TMEM171, TMEM184A, TMEM185A, TMEM186, TMEM190, TMEM205, TMEM216, TMEM219, TMEM25, TMEM258, TMEM260, TMEM265, TMEM39A, TMEM39B, TMEM41A, TMEM41B, TMEM70, TMEM86B,
TMEM8B, TMEM9, TMEM94, TMEM9B, TMPPE, TMPRSS2, TMSB4X, TMX2, TNC, TNFAIP2, TNFAIP8, TNFRSF10A, TNFRSF12A, TNFRSF18, TNFRSF19, TNFSF9, TNIP2, TNK1, TNK2, TNRC6A, TOB1, TOMM40L, TOP1, TOP6BL, TOR1AIP1,
TOR4A, TP53I11, TP53I13, TP53I3, TP73, TPD52, TPD52L2, TPM2, TPM3, TPM4, TPT1, TRAF6, TRAF7, TRAP1, TRAPPC4, TRAPPC6B, TRIB3, TRIM13, TRIM25, TRIM29, TRIM32, TRIM4, TRIM54, TRIM59, TRIOBP,
TRIP10, TRMT10A, TRMT10C, TRMT6, TRUB1, TRUB2, TSEN2, TSEN54, TSFM, TSPEAR, TTC5, TTC7A, TTC7B, TTLL4, TUBA1C, TUBA4B, TUBB2A, TUBGCP6, TUT1, TXLNA, TXN, TXNL4B, TYW1, TYW1B, TYW2,
TYW3, U2AF1, UAP1, UBA5, UBA52, UBALD2, UBE2D1, UBE2D2, UBE2E3, UBE2H, UBE2Q2, UBE2S, UBE2Z, UBXN2B, UCK2, UFC1, UFD1, UHRF2, ULK1, UNC13D, UNC93B1, UNG, UPK1A, UQCR10, URGCP-MRPS24,
URM1, USB1, USP1, USP18, USP21, USP44, USP46, USP48, USP5, USP54, UTP4, VANGL1, VBP1, VCF1, VCL, VGLL4, VPS25, VPS26A, VPS26C, VPS33A, VPS37B, VPS37C, VPS51, VPS72, VSIG10,
VTA1, VWA1, WARS2, WBP1, WDCP, WDR12, WDR18, WDR24, WDR26, WDR33, WDR37, WDR45, WDR53, WDR74, WDR81, WDR82, WDR90, WRAP73, WSB2, XRCC3, XRRA1, XYLT2, YARS1, YARS2, YIPF6,
YTHDF3, ZBED11, ZBED4, ZBED5, ZBTB1, ZBTB22, ZBTB3, ZBTB35, ZBTB38, ZBTB41, ZBTB47, ZBTB6, ZBTB7A, ZC3H10, ZC3H12A, ZC3H3, ZC3HAV1, ZCCHC2, ZCRB1, ZDHHC13, ZDHHC24, ZDHHC5, ZEB1, ZER1, ZFAND1,
ZFP36, ZFP36L1, ZFP64, ZFTRAF1, ZIC5, ZKSCAN2, ZMAT3, ZMIZ2, ZNF100, ZNF12, ZNF16, ZNF160, ZNF17, ZNF195, ZNF200, ZNF212, ZNF219, ZNF225, ZNF254, ZNF263, ZNF267, ZNF274, ZNF280B, ZNF280C, ZNF286A,
ZNF296, ZNF3, ZNF316, ZNF317, ZNF320, ZNF322, ZNF346, ZNF354A, ZNF37A, ZNF385A, ZNF391, ZNF397, ZNF417, ZNF426, ZNF428, ZNF429, ZNF432, ZNF460, ZNF468, ZNF480, ZNF484, ZNF513, ZNF516, ZNF517, ZNF526,
ZNF557, ZNF561, ZNF564, ZNF577, ZNF585A, ZNF585B, ZNF595, ZNF597, ZNF614, ZNF621, ZNF626, ZNF627, ZNF628, ZNF646, ZNF653, ZNF672, ZNF678, ZNF687, ZNF691, ZNF692, ZNF695, ZNF700, ZNF701, ZNF706, ZNF707,
ZNF708, ZNF711, ZNF713, ZNF717, ZNF721, ZNF746, ZNF747, ZNF75A, ZNF776, ZNF787, ZNF81, ZNF814, ZNF844, ZNF865, ZNF91, ZNHIT3, ZNHIT6, ZNRF3, ZP4, ZSCAN2, ZSCAN23, ZSCAN25, ZSCAN31, ZSWIM3, ZUP1,
ZXDB

Targets supported by PAR-CLIP, RIP-Seq (19):
C12orf57 CCN1 COX14 CSTF1 DCXR DDX54 DOLK EGLN2 EIF6 ERCC3 HOXB7 HSPA5 KRT7 LY6K LYSMD2 NES PLOD3 SART1 ZNF217

Targets supported by PAR-CLIP, RNA-Seq (4):
AMMECR1 NDEL1 RPS16 SLC7A2

Targets supported by PAR-CLIP, qCLASH (40):
PTCH2, AAK1, LFNG, RPL13, CDH3, TGM2, TMEM183A, LAMP1, RAB11B, MT-ND2, GGNBP2, AP2S1, IDE, FPGT-TNNI3K, XBP1, PXMP4, USP10, OTUB1, MT-ND3, RNPS1, MT-ND4L, H4C8, PIP5K1C, AUP1, MYC,
MITF, GAPDH, KHNYN, TMED4, SPRED3, PBX3, TONSL, GIT1, ZNF728, TRIB1, CREB3L2, PLBD2, BUD23, ANKRD33B, WDR77

Targets supported by RIP-Seq (10):
- FBLN1 (fibulin 1)
- HPF1 (histone PARylation factor 1)
- IL10RB (interleukin 10 receptor subunit beta)
- KRT17 (keratin 17)
- NOB1 (NIN1 (RPN12) binding protein 1 homolog)
- SLC16A6 (solute carrier family 16 member 6)
- SRRT (serrate, RNA effector molecule)
- TGFBI (transforming growth factor beta induced)
- TMEM208 (transmembrane protein 208)
- USF2 (upstream transcription factor 2, c-fos interacting)

Targets supported by RIP-Seq, qCLASH (2):
IGFBP3, KLHDC4

Targets supported by RNA-Seq (3):
ARNT NUPR1 PMAIP1

Targets supported by qCLASH (47):
MT-ND4, SAPCD2, MOSPD2, HKDC1, MT-CO2, MRPS16, MT-ATP6, SMS, PLCG2, SPTLC3, CCZ1, ZNF493, ZNF99, RANBP10, NADSYN1, RPS27, HIC1, MT-CO3, CZIB, GSAP, SCARF2, MT-ND5, GOLGA8J, CCDC9B, PEX14,
ENSG00000272741, PPP2R5A, MT-CO1, GLB1L2, LOC114841035, C8orf58, TMEM107, ZSCAN29, MORC4, WNT2B, SNW1, FOS, MTO1, ACSS2, PRKX, BAX, RPL29, SEPTIN10, AP5Z1, MT-ATP8, ZNF729, LMLN
